Disease: Congenital hypoplasia of femur
Species: Homo sapiens
Database: DisGeNET, all sources
UMLS: C0345375
Class: Congenital Abnormality

Score 0.1 to 0.3 (21):
- COL2A1 (collagen type II alpha 1 chain)
- COL11A1 (collagen type XI alpha 1 chain)
- COL11A2 (collagen type XI alpha 2 chain)
- SLC26A2 (solute carrier family 26 member 2)
- FGFR3 (fibroblast growth factor receptor 3)
- FLNB (filamin B)
- IHH (Indian hedgehog signaling molecule)
- PLOD2 (procollagen-lysine,2-oxoglutarate 5-dioxygenase 2)
- TBX15 (T-box transcription factor 15)
- ZBTB16 (zinc finger and BTB domain containing 16)
- GDF5 (growth differentiation factor 5)
- AGPS (alkylglycerone phosphate synthase)
- TBX4 (T-box transcription factor 4)
- POLR3A (RNA polymerase III subunit A)
- PUF60 (poly(U) binding splicing factor 60)
- INPP5E (inositol polyphosphate-5-phosphatase E)
- DDRGK1 (DDRGK domain containing 1)
- ALG12 (ALG12 alpha-1,6-mannosyltransferase)
- TAPT1 (transmembrane anterior posterior transformation 1)
- BHLHA9 (basic helix-loop-helix family member a9)
- RNU4ATAC (RNA, U4atac small nuclear)

Score below 0.1, mostly text-mined (1):
HDAC4
